octanol metabolic process
Danio rerio, Gene Ontology annotations

The chemical reactions and pathways involving octanol, the 8-carbon alcohol with the formula C8H17OH.

Identifier: GO:0006070
Synonyms: octanol metabolism
Parent terms: is a primary alcohol metabolic process; is a fatty alcohol metabolic process
Aspect: biological process
Evidence codes: IDA direct assay

Genes annotated directly (1):
- adh8b (alcohol dehydrogenase 8b): acts upstream of or within, IDA PMID:15231826
